Transcription factor: FOXB2 (forkhead box B2)
Species: Homo sapiens
Database: ChEA3 tissue library, brain
Content: genes co-expressed with the factor in samples of this tissue

Co-expressed genes (300):
WASF2, NANOGP2, AC005559.3, LRRC52, RPL7AP61, RP1-69B13.2, RP11-703I16.3, BTN3A2, PAQR5, PRR9, CICP13, ZNF302, RP11-208C17.4, MUC2, MRPL50P1, AC067940.1, RP11-536C10.14, OR2AT1P, AC115115.4, SPATA31D2P, CDHR5, GAGE2E, ECM1P2, PRB4, VN1R8P,
KLLN, PABPN1L, RCC2P1, RP5-1155K23.4, RXFP4, RP11-747H12.4, DAW1, OR7E163P, MTND6P15, MAGED4, HM190170.1, SKOR2, EBF3, RP11-147B8.1, ZFHX3, RPS6KA6, SAXO1, DNMT3B, NAMPTP2, BROX, BLTP3A, TNFSF13B, NOVA2, RUNX3, COL6A4P1,
RPL23AP48, RP11-72K17.2, PLEKHA3, MS4A2, LA16C-60G3.8, EFNA2, SPG7, H3C6, AQP10, RP11-68D16.2, IGFBPL1, TUBB3, CT476828.21, CT476828.5, NKX1-2, FFAR2, AC002429.5, KRT77, ROBO3, RP11-354K4.1, PKDCC, RP11-1J11.1, RP11-38O23.4, AL022578.1, PPP1R3A,
VN1R48P, MAGEB2, TRIM71, PCDHGA10, CD24, H2BC7, ITGAX, FZD5, ECEL1P1, RP11-638O6.1, RP11-441M10.1, PCDHB17P, DBN1, HES7, SHOX, RNF150, EBF1, DPYSL3, NTRK1, CT45A3, DOK2, SLC28A3, LIN28A, ZNF414, TUBB2B,
NNAT, H4C6, TRIM28, H4C13, CYP2S1, H2BC10, GBP1P1, RP3-455H14.1, L1TD1, IRF2BPL, AC104131.1, CHST5, FGF8, DGKZP1, DNASE1, FGF4, NKX1-1, LHX1, TMEM238, MARVELD2, HS3ST1, DNMT3A, EIF4A1, CELSR3, DNASE2B,
AC010975.2, RPL39P6, LRRC37A, GPC2, SLC4A1, XKR7, RNF122, PODXL, PGLYRP1, SCAND3, CICP5, RP11-210K20.6, KRT18P28, PAX5, APC2, SP100, SBK1, IGSF3, ENKD1, SLC25A48, NHLH2, AC008686.1, VDAC1P8, C10orf62, MYO10,
RPSAP48, MAB21L1, WIZP1, MED15P8, CRIPTO, PTPRS, NEUROD4, EEF2, VRTN, CECR2, CTC1, SCRT2, GPRIN3, FBN3, PHOX2B, SIX3, MORC2, MAB21L2, GREB1L, DPPA4, LYPD4, KIF21B, HSPA4, RP5-964H19.2, TEAD2,
THSD7B, RP5-831C21.1, CTD-2062F14.2, RPS6P21, MTA2, DCHS1, H2BC12, FOXD4L5, PRRT4, SIM1, EVX1, H3C13, ORM2, POU5F1, KCNJ15, H2BC8, FAM90A28P, H2AC7, PLPPR3, TRAF4, ILF3, RP11-17E4.1, EPB41, H4C2, FASN,
RP1-34L19.1, NBPF4, TMC5, GMIP, H2BC6, DPYSL5, LIN28B, H4C5, CXorf65, LRAT, LLNLF-176F2.1, CRMP1, RP11-777B9.5, H4C4, STAG2, TBC1D10C, LRRC69, AFAP1, PCBP4, ARHGAP33, ZFTA, ZNF29P, VASH2, H3C11, IRS4,
LRRK1, RCOR2, PSG2, OR6E1P, DISP3, NMS, AC073055.2, RPL21P43, MEX3B, SEMA6C, ZSCAN10, H2BC17, RP11-386B1.1, PWP2, ADAMTS7, RP11-346E8.1, H3C1, HTATSF1P1, H2BC18, HNRNPL, GRIN2D, GOLGA2P7, H2AC6, RP3-399J4.1, TRIM67,
FSCN1, CDC42SE1, GTF2IP5, HCFC1, FEM1A, DNAJB5P1, PAX2, H3C10, VANGL2, NKX3-1, RGMB, PLXNA1, JARID2, H2BC5, SLC60A2P1, LDB1, AFDN, EIF4G2, TUBB, GCM1, ADAMTS10, CSH2, AUTS2, NEUROD1, CACNA1H,
IGF2BP1, TNPO1, CNNM2, CHRNA3, SRRM2, WASH5P, SEPHS1, RP13-177J6.4, AHDC1, EMX2, TP53I11, ERBB2, EFNB3, ACVR2B, SMARCA4, RP11-467D10.2, RAB12, ALPK3, SPATA31E1, KIRREL2, H4C11, AC018696.1, FOXA3, H2BC9, DDX39B
